GO term: female pronucleus
Species: Gallus gallus
Database: Gene Ontology annotations
Description: The pronucleus originating from the ovum that is being fertilized.
Identifier: GO:0001939
Parent terms: is a pronucleus
Aspect: cellular component
Evidence codes: IEA electronic annotation

Genes annotated directly: located in, IEA (7):
AKAP8 CBX1 CCNA2 METTL23 RIF1 TBP TET3
